Cell type: Myeloid cells, Kidney
Species: Oreochromis niloticus
Database: singleCellBase
Subtypes: Monocytes/macrophages
Papers: Single-cell RNA-seq reveals different subsets of non-specific cytotoxic cells in teleost
Tissue: Kidney

Markers, PMID 32971213 (3):
CD209 LOC100693483 mrc1a
